Organism: Saccharomyces cerevisiae S288C
Source: Gene Ontology annotations
Aspect: cellular component
Evidence codes: IDA direct assay; IEA electronic annotation; IPI physical interaction; NAS non-traceable author statement

Genes annotated directly (18):
- ACP1 (acyl carrier protein): part of, NAS PMID:34199378
- BOL2 (Bol2p): part of, IPI PMID:19715344; IPI PMID:27951647
- IBA57 (Iba57p): part of, NAS PMID:21987576
- ISD11 (Isd11p): part of, NAS PMID:34199378
- GRX3 (monothiol glutaredoxin GRX3): part of, IPI PMID:19715344; IPI PMID:27951647; IEA
- NFS1 (cysteine desulfurase): part of, NAS PMID:34199378
- GRX4 (monothiol glutaredoxin GRX4): part of, IPI PMID:19715344; IEA
- ISU1 (iron-binding protein ISU1): part of, NAS PMID:34199378
- GRX5 (monothiol glutaredoxin GRX5): part of, IPI PMID:24032439; IPI PMID:27532773; NAS PMID:27532773
- YAH1 (adrenodoxin): part of, NAS PMID:34199378
- CFD1: part of, IDA PMID:17401378
- ISA2 (Isa2p): part of, NAS PMID:21987576
- BOL3 (Bol3p): part of, NAS PMID:27532773
- YFH1 (ferroxidase): part of, NAS PMID:34199378
- GRX6 (glutathione-disulfide reductase GRX6): part of, IPI PMID:27710937
- BOL1 (Bol1p): part of, IPI PMID:27532773
- ISA1: part of, NAS PMID:21987576
- NBP35 (Fe-S cluster-binding ATPase): part of, IDA PMID:17401378

Further genes annotated to more specific terms (8):
CIA1 CIA2 DRE2 LTO1 MET18 NAR1 TAH18 YAE1

GO term: iron-sulfur cluster assembly complex
A protein complex capable of assembling an iron-sulfur (Fe-S) cluster.
Identifier: GO:1990229
Parent terms: is a protein-containing complex; part of cytoplasm
Child terms with annotated genes: cytosolic [4Fe-4S] assembly targeting complex (8); mitochondrial [2Fe-2S] assembly complex (1); cytosolic [4Fe-4S] assembly scaffold complex (2)
